Transcription factor: ZBTB7C (zinc finger and BTB domain containing 7C)
Species: Homo sapiens
Database: ChEA3 tissue library, adipose
Content: genes co-expressed with the factor in samples of this tissue

Co-expressed genes (300):
TMOD1, CDH23, PRIMA1, LONRF2, SMPD3, SMTNL2, C3, CFI, BICDL1, MSLN, TMEM132C, ALOX15, TGM1, ALDH1A2, CRB2, EPCIP, KLK11, OLFML1, UPK1B, ARFGEF3, BCO2, MUC16, CARNS1, CGNL1, PPP1R12B,
HLF, KDR, ECHDC2, ROBO3, CACHD1, LRRN4, SYT4, RBPMS, SMARCC2, ESR1, FRMD4B, PODN, STARD8, KCNA4, ANXA8L1, TPPP, PPP1R13B, PKHD1L1, ST6GAL1, PGM5, ILDR2, PIK3C2B, ZNF704, TRARG1, CA11,
ANXA8, WT1, PRELP, FRMD4A, GRK3, SRRM2, PHF2, TNS2, PCDH1, FAM153B, PLEKHG3, PTPRF, NCOA1, FYCO1, GARNL3, RALGAPA2, SPRY1, PCDH20, BTG2, IGF1, ABCA8, PTPN3, DAPK1, GNAL, MYRF,
IL17RD, UPK3B, IL16, KIAA1671, C19orf33, WNK1, SLC28A3, RPRM, COL6A4P2, RIMBP2, DLG2, SOX17, ITSN1, KLK8, SH3RF2, AFF1, BCHE, PLEKHA7, FAM110C, CGN, CNTFR, SERPING1, CBLN2, FAXDC2, NDRG1,
TNS1, EPS8L1, ITLN1, NHERF4, ADGRD1, ZHX2, APOL4, EVA1C, ASTN1, ABCA3, ASPNAT, TCEAL2, MPDZ, GNG7, CFLAR, SORBS2, TACC2, MPPED2, DCAF5, NET1, DSCAML1, MTUS1, SHE, MYO5B, HIP1,
NUP214, KCTD8, CFB, MYH14, SOX6, COQ8A, WASF2, MYORG, PTPRQ, CDON, PHYHIP, CALCOCO1, ZFAND5, MYOM1, ACSS3, BCL6, GATA5, MOB3B, AFDN, TNXB, ITGB4, PLXNA4, TSHZ2, NXPH3, KLK7,
GPRASP1, SMARCA2, IQSEC1, RYR2, SNX1, PHKA2, ADAMTS16, DOCK9, ZFPM2, SERTM1, ADCYAP1R1, EZR, ALPK3, PRG4, FLT1, ABLIM1, ESYT1, ID4, FAM13A, TM4SF1, SORBS1, POGZ, GAB1, SEMA3B, MTATP6P1,
KANSL3, SPARCL1, BCAS3, ADCY5, VIPR2, RHOB, ALDH2, RSPO1, ICOSLG, SHROOM4, LYVE1, RP11-652G5.2, COL6A6, LTBP4, MAST4, ARRB1, DNHD1, MYO7A, CBX7, CCL21, KNDC1, NFIA, ITPKB, TYRO3, SYNE1,
MYO1C, DAPK2, GALNT9, EMB, IL18, BCL2, RBMS2, FOXO1, MATN2, PIK3R1, MT-ND4L, CLDN1, PHYKPL, ZFP36L1, FAM107A, PARP6, TJP1, RAET1E, RERE, GARRE1, FGD5, LRP2, SDK1, F8, ATP9A,
ZNF592, GSE1, LHFPL6, NELL2, STAT5B, CDH3, SPTB, TLL1, CXADR, KANK2, ADRB2, SIN3A, C2CD2, PHLDB1, ARHGEF4, UBAP1L, PODXL, SPEN, TMOD2, MAOB, ERICH1, APBB2, CEP68, ZNF366, SIPA1L2,
MLLT6, BCAM, CLIC5, TFDP2, GALNT16, MAOA, ANKS1A, UBXN10, TSPYL2, NFIB, STARD9, FXYD6, SIK2, CREBBP, TACC1, GSDMB, PARD3B, NHSL2, SLC19A3, HECTD4, TXNIP, FRY, CAMK1D, EPB41L2, PXDNL,
EFHD1, PFKFB3, FAM153A, PHLPP1, PLIN5, TMEM63A, PER3, TCEAL6, YY1AP1, RGL1, SLC52A3, DOC2B, INMT, EPB41L4A, HDAC6, KDM3B, EEPD1, RNASE1, EZH1, TLR5, PLXDC1, RGS6, GABRE, KCNIP2, KANSL1
